# glycolytic process

Organism: Danio rerio
Source: Gene Ontology annotations
Aspect: biological process
Evidence codes: IBA biological aspect of ancestor; IEA electronic annotation; IMP mutant phenotype

The chemical reactions and pathways resulting in the breakdown of a carbohydrate into pyruvate, with the concomitant production of a small amount of ATP and the reduction of NAD(P) to NAD(P)H. Glycolysis begins with the metabolism of a carbohydrate to generate products that can enter the pathway and ends with the production of pyruvate. Pyruvate may be converted to acetyl-coenzyme A, ethanol, lactate, or other small molecules.

Genes annotated directly (3):
- becn1 (beclin 1, autophagy related): acts upstream of or within, IMP PMID:32102330
- gapdh (glyceraldehyde-3-phosphate dehydrogenase): involved in, IBA; IEA
- insra (insulin receptor a): acts upstream of or within positive effect, IMP PMID:30102881

Genes annotated directly: involved in, IEA; IBA (10):
aldob, aldoca, aldocb, eno1a, eno4, gck, hkdc1, pkmb, tpi1a, tpi1b

Genes annotated directly: involved in, IEA (10):
adpgk2, gpia, gpib, pfkla, pfklb, pfkmb, pfkpa, pfkpb, pgam1b, pkma

Identifier: GO:0006096
Parent terms: is a pyruvate metabolic process; is a generation of precursor metabolites and energy; is a carbohydrate catabolic process; is a pyridine nucleotide catabolic process; is a ADP catabolic process; is a ATP metabolic process; is a nicotinamide nucleotide metabolic process; part of aerobic respiration
Child terms with annotated genes: glycolytic process through fructose-6-phosphate (6)
